Charcot-Marie-Tooth disease type 2KK
Drosophila melanogaster, Alliance of Genome Resources disease annotations

A Charcot-Marie-Tooth disease type 2 characterized by motor nerves in the lower limbs, leading to gait difficulties with foot drop, increased falls, muscle atrophy of the lower limbs, and areflexia that has material basis in homozygous mutation in the ARHGAP19 gene on chromosome 10q24.

Identifier: DOID:0061251
Synonyms: Charcot-Marie-Tooth disease, axonal, type 2KK; CMT2KK
Parent terms: is a Charcot-Marie-Tooth disease type 2; is a autosomal recessive disease
Evidence codes: IEA electronic annotation

Associated genes (1):
- RhoGAP54D (Rho GTPase activating protein at 54D): implicated via orthology, IEA based on ARHGAP19 (Hsa)
